Organism: Homo sapiens
Source: GTRD 20.06 (part 7 of 8)
Method: at least one ChIP-seq meta-cluster of the factor in the promoter, -1000 to +100 bp from the transcription start site

Bound genes, continued:
HMGCLL1, ENSG00000223741, AC090527.3, ENSG00000230165, ENSG00000237980, IFI27L1, AL450384.1, MECOM, ASAP3, ENSG00000183514, AL159972.1, AC100801.1, AL160408.2, RAD9B, RNF19A, SCAT1, PAPLN, ENSG00000260170, RBMX, ENSG00000275131, RNU6-760P, NPDC1, GPX1, SNX15, AL109945.1,
APOBEC3F, ENSG00000256966, POLN, FAM217B, ZNF84-DT, MAT2A, ZFP3, LINC00933, ENSG00000245526, IL1B, SLC22A4, ARFGEF3, GALNT18, LOC124900632, AC004803.1, DENND4A, DPP8, MRPS35, SLC67A2, PPA2, TMEM30A-DT, ARHGAP22, CTNNA2, ENSG00000279533, COG4,
ILKAP, AC005759.1, COQ10B, RN7SL344P, AP000879.2, MIR429, PPIAP51, AC245884.8, DUT-AS1, ZNF213, AP000944.1, ABHD14A, RAB3B, ERCC6L2, ANXA2, MROH5, MAN2A1, AL592402.1, DTNBP1, CACNB3, FAF1, AC105137.2, NAAA, PPP6R1, GEMIN7,
ATP1B3, GSPT1, OLAH, CCDC125, NFASC, LIPE, FABP5, ZNF503, ANKRD52, MMP28, AL137009.1, RAB11FIP1, NCBP2-AS1, PKIB, MIR553, IL23A, AC016542.1, HILPDA-AS1, SGSM1, ENSG00000213707, QKI, JCAD, AL121970.1, AP001107.2, LMO1,
DPP10, ENSG00000240667, IRF8, FKBP8, LRRC15, VPS37A, TAF4B, ST8SIA6-AS1, TEKT4, DLX6, ENSG00000273269, ATXN3, IDH1-AS1, MGAT4B, ENSG00000259088, METTL4, TAGLN, AL049874.3, PRPF39, CCDC121, AK9, LINC00958, COPS2, RNU6-431P, LINC00885,
MIR5093, SRCIN1, CIRBP, PRKG1-AS1, THOC6, ENSG00000280046, OAZ3, ENSG00000222024, HENMT1, OTOA, PSCA, RNA5SP76, AC246785.3, RNPC3, NTNG2, CDIPT, OSMR, ENSG00000170919, AIF1L, CCNB2P1, DHRS2, ENSG00000279004, NHSL1, HNMT, IVNS1ABP,
CCDC13-AS1, ZNF75D, DNAJC21, ZNF248, AP001476.1, CCDC169-SOHLH2, DYNLT1, SMUG1P1, APCDD1, ACAN, PHLDA1, CYP4F8, NAGPA-AS1, CEP57L1, ENSG00000224447, RNU1-47P, PLEKHG4B, ENSG00000271086, ENSG00000227307, RGS19, MAP3K9, RAB11FIP5, AC009902.3, PCDH9, VAC14,
CAMK2A, ATP8B4, RPS15AP12, BX649601.1, Z97653.1, DEGS2, EIF3D, RN7SL308P, NIT2, NBEAP4, CENPL, MAPRE1, CD99, CYP3A43, ENSG00000233109, AC087588.2, JRKL, NCOA3, KPTN, HSF2BP, MTO1, AC105935.1, ARMCX5-GPRASP2, AC074327.1, GIMAP2,
MNMIP1, BCLAF1, LINC00635, PHOSPHO1, MGST3, TMTC4, TSC1, ENSG00000244036, SCUBE3, MEGF9, TGM4, PDK2, AL359711.2, AC008738.1, TMEM41B, SPAM1, ZNF493, ANKRD19P, AP001972.2, RPL28, TBC1D13, ENSG00000280554, ENSG00000274836, ENSG00000233937, AC026770.1,
ENSG00000234614, GVQW3, SFXN5, CENPO, ENSG00000267314, PPIF, PEX7, ENSG00000236021, ADPGK-AS1, OSR1, SLC7A7, RLIM, RPS16, PSPC1, C20orf204, EIF2S1, CPB2, HINFP, TIGD4, ENSG00000280155, DAPK2, SURF4, MIR4259, RPL4, ENSG00000280417,
HP, AC034223.1, SRPRB, IGHE, RBM47, CIMAP3, RABGAP1L, ATP5PF, LMO7-AS1, MMP8, ENSG00000276784, INTS6L-AS1, ENSG00000156273, ENSG00000253771, IFT52, UHMK1, RN7SL688P, IGF2R, WASHC4, DMAC1, S100P, MAN2A2, AC005785.1, INPP5A, OTUD6B,
DENND2D, MON1B, RNU6-1233P, CDC42SE2, LATS2, TENM4, ENSG00000232879, SHLD1, PCYT1A, SOX9-AS1, ZNF268, ENSG00000237797, SLC39A9, PEX16, AP005264.3, AC063976.1, ETNK2, CEP41, FAM131B, LOC124900554, KLHL21, ADRM1, KCTD16, ENSG00000230337, ENSG00000279024,
RPL12P3, TMEM273, RNA5SP75, RPSAP54, SCN4B, UBA2, ELANE, XPA, PACRG, RPS15AP6, SPEF1, ATP5F1BP1, ENSG00000224277, ELOC, NSA2, PLEKHG4, HIC2, ENSG00000272523, DOCK2, ENSG00000229186, NRXN1-DT, NGEF, NEMP2, ENSG00000261348, AL118558.3,
MFHAS1, MTIF2P1, CYP4Z1, AL592071.1, UVSSA, ENSG00000243453, LOC105370185, ENSG00000251583, PFDN5, ENSG00000260249, AC046195.2, PDCL2P2, WRN, ATG5, ZNF426, DLD, PDGFRA, TSPAN2, PABPC4L, OMD, SLC39A7, TMX4, ARRDC1, EGR2, SUMF2,
PIGZ, ENSG00000254553, ENSG00000214145, FANCD2, KCNH4, RPL23AP90, PTPRG-AS1, AC092143.2, DUSP19, TTC13, YPEL3-DT, UQCRH, TRAIP, RNU6-365P, CSF3, GNS, AC087752.3, FRMD4A, MAP2K1, HIGD1B, MAMLD1, ZNF383, MARCHF5, AC022201.2, TTYH3,
CLSPN, MAST2, TRAV13-2, C9orf152, MIR4437, ENSG00000279149, PPIH, RNU5F-1, CTDSP2, KRTDAP, STPG3, AL356740.3, RCN2, ABCC5, DDX3X, LINC02104, ESYT1, ABCA7, CHERP, HOXA4, HSPA12A, LOC284798, TAT-AS1, ENSG00000267282, MIR3154,
AC092849.2, ENSG00000250106, TIPE2, ZNF616, ESCO2, MZT2A, ENSG00000277041, PDAP1, MIR759, MYO1C, LINC01748, COL12A1, ENSG00000258955, ENSG00000228124, JMJD8, HSD52, ADCY9, MYL12B, SLC26A7, CPSF4L, ZDHHC2, AC053513.2, SELENOW, ENSG00000276718, SCGB2B2,
TMEM191A, POLR3E, LENG1, PFDN2, TP53INP1, SRSF12, ZBED4, ENSG00000253242, NDUFB10, ENSG00000236123, SEH1L, RAVER1, ENSG00000261886, ELP3, LOC112268173, OAZ2, ENSG00000279673, SCFD1, SRGAP2B, FITM1, ATL3, SCARF2, SCAND1, OR4K2, QSOX1,
PPP1R10, AC231533.1, ENSG00000275348, AP000593.3, AL109933.1, FBXO33, GPSM1, COXFA4, ROM1, GSEC, AHCYL1, ARG1, RNU4-74P, CDR2L, ATN1, SLC4A8-AS1, NUP93-DT, HDLBP, AF230666.1, EEF1A1, C17orf113, ADPRM, SRARP, ADNP2, LINC02709,
ENSG00000272663, CASP3, GGA3, AK3, IMPACT, HDAC9, BTD, CTSV, RNA5SP111, DHRS13, PALMD, CNDP2, MACC1, SAXO6, C1GALT1, CARHSP1-DT, APOOP2, ENSG00000227835, HDAC11, ENSG00000268133, FAM20A, MYL11, SLC39A6, FADS6, TAMM41,
AC245100.6, L34079.2, HINT3, AC005162.2, CHTOP, NAB2, COL16A1, FLNA, LINC00689, MOB1A, PTP4A1, ENSG00000196295, ATP6V1C2, RAN, LINC02611, RNU7-27P, ENSG00000279992, MED12L, VMAC, DCAF8-DT, LMO3, RDH14, ITGB7, GTF2IP4, BAALC,
UBN1, RN7SL296P, CELSR2, ETNK1, PARP10, AL691403.2, H6PD, PLP1, ENSG00000240992, MON1A, RLF, RPL21P25, MIR1238, NUP133, ENSG00000243440, FBXO45, AC013451.2, PCSK4, AL139384.2, AC105180.1, EDA2R, GNG7, AC023115.1, FAM114A1, FIBCD1,
NRDE2, CCDC32, PPP1R3D, ENSG00000224505, FKBP1B, RXFP4, LOC101929609, ENSG00000223791, NKAIN4, MIR7153, PPP1R12A-AS1, ENSG00000258503, ENSG00000262708, REST, NIT1, MIA3, AQP6, ERBB3, NFIB, ENSG00000228620, NINJ2, AC087623.1, MYH10, SLC25A39, LRR1,
BIN1, UBAC2, RAB3IL1, TNFRSF10C, CATSPERT, TUBG2, PRKCSH, WWC1, AC004217.1, PIERCE2, RBBP4, CNN3, TSC22D1-AS1, GUF1, AP000777.2, ST6GALNAC1, ENSG00000229386, MIR548D1, DLX4, AC010198.1, ATP6AP1, ILK, DESI1, WASF1, AMMECR1,
ENSG00000259349, PMVK, ENSG00000263237, DNAAF3, ENSG00000205622, TBC1D12, BAD, AL162412.1, MAP3K12, PAIP1P1, ZC3H12C, AJ006995.1, RNF115, ENSG00000231991, ENSG00000279233, LOC105372988, CHD8, ANKLE2, MTCO1P5, MEIG1, GGT6, SNORA38, HAT1, FN1, ENSG00000233998,
CCDC97, SLC9A8, PRR7, UQCRBP2, AC011466.1, PCDHB15, STYK1, CCNYL7, SLC25A21-AS1, SYNJ2BP-COX16, RPL35, ENSG00000264860, AC126323.3, AC092117.1, TNK2, UQCC6, NT5E, MPP1, ADGRF4, CD2AP, TRMT10C, ENSG00000256028, MIR3679, LINC00601, ENSG00000251186,
ENSG00000204422, ANKRD13C, ADORA1, LCN15, ZNF559, PGM5P2, STRBP, PTPN11, DANT2, RNU6-847P, ENSG00000226435, AP001363.2, ENSG00000273184, BDH1, AC123595.1, HMX3, IPMK, SACK1E, ZBTB39, P2RX5-TAX1BP3, GGT1, RPS15, FMO4, RNF150, AVEN,
ENSG00000283328, UBE2D3, DNAH9, SH3BGRL3, STEAP3, SPESP1, ENSG00000258568, LOC124902108, PSG8, APPL1, TUBGCP6, AP005120.1, VWC2L, RPS4XP14, LOC105370777, REEP5, SYT5, TTC16, APOE, IL5RA, MAP3K5, RGS12, SMIM28, NAP1L4, DDX10,
ENSG00000234721, PPP4R1, PIAS1, HR, FAT3, ENSG00000179899, PKD1L2, ENSG00000267676, THOC2, CRACD, FAM131B-AS2, SFPQ, PLEC, ST7-AS2, SWI5, EIF4E3, ENSG00000259098, MIR4716, PON2, ENSG00000253543, MGA, MIR130A, FBXL13, ENSG00000279567, FURIN,
CZIB-DT, NUP93, RN7SL26P, TRPM3, OSCP1, ZPLD2P, AL353622.2, ZHX2, APOA5, IL15, SNHG31, AC023034.2, OR11L1, UPRT, ATP5MF-PTCD1, ENSG00000188365, ZBTB17, HROB, LOC124909383, WSB2, AL360012.1, ZNF329, NLN, NOTUM, ZC3H14,
FAAP100, AC114271.1, TMEM116, GFM2, MIR3659HG, ENSG00000174403, SMIM5, UBB, PRPSAP1, ATG10, KIF3B, SNRNP40, JAM2, EFNB2, ENSG00000181705, AC040914.1, LINC01816, NRBP2, PI4KA, ANKZF1, AC138932.2, ZNF627, C10orf95, ENSG00000225442, ZNF112,
HHIP-AS1, CPLX2, LINC01101, AC013724.1, CSE1L-DT, ITGB8-AS1, TOPAZ1, ITGB8, AC136475.7, RPS3AP49, LOC100287808, EMC8, ARHGEF17, AC062004.1, CTDNEP1, ENSG00000224928, ZNF556, EXOSC9, COA4, EIF5A, GS1-204I12.4, BICD1P1, LOC101927702, ERGIC2, FPGT-TNNI3K,
PRDM8, OSTCP1, ENSG00000198454, ZNF165, CLNK, PASK, YWHAQ, NFIL3, AP4B1, AC008440.3, DVL1, ENSG00000219375, FOXRED2, ACAD10, STAT3, OXR1, MRPL50, LINC01465, PHF21A, MRPS17, RNF130, FTO, AC023790.2, MRPS18C, ENSG00000115239,
MXD1, FAN1, AF186192.1, FYTTD1, PARG, SUGCT, PSMD11, LINC00664, LOC101926948, NOVA1, PNPLA3, SLC38A2, DNER, ADAP2, DOCK9, ENSG00000268400, FAM86FP, NCLN, USH1G, ADRA2A, LINC00692, AC022613.2, NOTCH3, B3GALT2, CASP9,
MT-TY, GGTA1, RN7SL653P, RN7SKP42, TBCEL, PIGU, CCR1, ENSG00000233643, ENSG00000237158, USP14, TLR5, AL359915.1, AC016738.1, SIRPG, ENSG00000245322, ENSG00000277524, MAP7D1, AKR1D1, RNU4-25P, FANCA, HNF4A-AS1, ZDHHC18, FGD4, ERLEC1, NUTF2P6,
HSD17B7, COQ8B, NKAPP1, AC099066.1, ATP6V0A4, AGPAT1, RPUSD3, LINC02965, CAP2, KIFC2, TMEM192, AC096644.3, CHILL1, AP002907.1, ENSG00000257720, LINC02093, AC074237.1, LINC01315, P2RY2, CEP131, RAPGEF1, AC005779.2, LINC01271, ARID4B, DHH-AS1,
THNSL1, TGIF2, PCDHB9, ATXN10, ATP6V0E1P1, CCT3, FIRRM, LOC105376944, RASL11A, AC022165.1, AC005332.1, CCDC61, ENSG00000272205, PRDM15, ANKRD1, SERTM1, CCDC66, RPL10P7, ILRUN, SOBP, PEDS1-UBE2V1, ENSG00000229582, LRRC63, KIF26A, AMN1-AS1,
OXSR1, BCL6B, CMC1, AC091564.2, UBE2V1, CPNE7, HYPK, LOC101929657, H2BC4, TUBB2A, RPH3A, LANCL2, ATP10A, TECPR2, PGAP6, TFR2, ENSG00000250622, SNORD100, AC068189.1, AL117332.1, PSMG4, EP300-AS1, SLC41A3, BICD1, ZNF816,
IGFBP2, RUSC1-AS1, F2R, FGFRL1, PMS2P4, WNK1, FLT4, ENSG00000255210, CCHCR1, ENSG00000254247, SRSF8, ACVR1, ENSG00000261717, SLC25A16, ENSG00000224563, IWS1, AL663074.1, AL359237.1, DNMT1, SYCE2, TP53TG1, EDF1, TMEM115, ACADVL, AC114781.2,
STK38, WNK4, LOC107984399, AC040904.1, ENSG00000236107, PORCN-DT, ENSG00000259319, ENSG00000235237, HOPX, RPS17, LIG1, KIF21B, LIX1L, ENSG00000269172, CEP83-DT, ENSG00000229666, CDHR4, TKT, TRRAP, CHRDL2, LACTB, PCLAF, TP63, MTFP1, BRD2,
MIR5707, ZNF341-AS1, RNF5, ENSG00000234060, DMRTA2, POLK, ARRDC3-AS1, MSTO1, SEPTIN7P12, RGS11, AC006159.2, ENSG00000259579, SGCB, APH1A, LOC105274304, DRG1, LINC02880, ASAP1, AC011450.1, MAP3K9-DT, GANAB, LRRC37A5P, LRRC37A11P, KALRN, METRNL,
AC026191.1, ENSG00000269054, RN7SL664P, RANBP1, HSPA6, LOC124902752, NME1, CNTROB, BPIFA2, SLC44A2, ENSG00000226840, TRIM17, UBE2F-SCLY, ZFAND2B, MTX2, ARHGAP20, MIR7845, EGFLAM, SERHL2, SHANK1, PCNX4-DT, KCNJ2-AS1, SACK1D, LRP5L, STAG1-DT,
ENSG00000228404, MET, TRMU, ASPDH, ARB2A, CYTH3, LINC02815, CBR4, ATP8B1, DHX33, INKA1, DYNC1LI1, C22orf46P, LOC124905170, Z82244.2, EEF1AKMT3, TRAJ61, COG6, MTCO1P4, THAP8, THOC5, WDR35-DT, SLC38A10, LRRC37B, USP27X,
HECTD3, ENSG00000177337, SLC34A1, RPS6KA3, ENSG00000226652, SLX4, IKZF4, SYDE2, LINC00862, NPTX2, BTBD16, SWSAP1, JMJD1C, CAT, PKMYT1, LDLRAD4, CFAP184, RMND1, RXYLT1, TSPEAR-AS1, FLJ33534, RASA3, ENSG00000267084, PLAC1, ENSG00000253677,
ENSG00000224157, PHF14, RBAK-RBAKDN, TMOD2, DHX15, CENPU, MAPK1IP1L, PALLD, RNA5SP282, TC2N, NIPAL1, AC134349.1, MIR619, MIR4749, AC013356.3, RSL24D1, CBLN2, RN7SKP254, BUD13, PRKCA, APOL6, LINC02274, PBOV1, VAV1, CCDC34,
LOC100652967, ENSG00000197182, C18orf32, WDR6, KCNB1, AC064807.3, CSDC2, PSMC2, RBFOX2, LINC02331, DYNLRB2, ENSG00000220378, PROZ, TAF3, FSTL3, ZNF286B, FTH1, RN7SL122P, BLZF1, LAMTOR3, LURAP1, LOC101927687, NXT2, HERC6, AC004233.2,
MIR4530, ITM2A, TET2, PKP4-AS1, METTL1, NEK8, SNORA24, DNAH2, C1QTNF12, GJA5, RAD54L, SETX, SPATA45, EN2-DT, ENSG00000257221, POMGNT1, NPHP3-ACAD11, DUSP28, PDE9A, AK5, ITPKA, AL356309.2, SYNPO, RNF138, SLC38A9,
KDM8, RMRP, ZNF333, RNA5SP363, ZDHHC24, ABCF1, CBX3, ENSG00000258989, WASHC5, IGBP1, LINC00517, BIVM, AL391069.3, SMIM2-AS1, ZBED5, RANBP17, ENSG00000266304, NCK1-DT, AC008035.1, SRP14, SOCS7, HACL1, TUBB2B, ASH1L-AS1, KIFBP,
ENSG00000282988, ENSG00000279602, MYCBP2, LOC102724087, MIR762HG, TESMIN, WIPF2, MIR6720, CAAP1, BNIP2, MTERF3, PPWD1, MIR4727, SFT2D1, AC064807.2, PALM2AKAP2, ZNF200, TSPOAP1-AS1, HIRIP3, TENT4B, PRRC1, CBLIF, ZBTB49, RAD18, ARL6,
C1QL1, COCH, NTF3, FBXO38, C5orf46, IMMP1L, GPNMB, WDR41, CCDC59, RNA5SP221, GTF2A1, TAP1, COA8, C1orf216, CABIN1, KLHL28, SHBG, TF, CAMK1, UBA5, ENSG00000244480, SNHG29, CLN6, TCP11L1, NME2,
RPS8, ACTR1B, CYP26A1, SLC25A45, HCN3, ATP13A4, ENSG00000248235, AL645941.3, PGRMC2, SLC66A3, RFC2, THOC1, SSTR2, CCDC127, VAMP7, ENSG00000249516, PRDM11, ENSG00000278334, MT-ND4L, MAGIX, SLC18B1, ENSG00000251682, ARHGEF12, MIR3649, ENSG00000278989,
C1QTNF1, HGF, TIAF1, FHL1, CEP55, AC244453.2, MTHFR, NUP98, FGF13-AS1, LOC105372244, TYK2, FBXO42, AADAT, COX7A2, GSDMB, IL13RA2, RPL18P13, ENSG00000272752, BCYRN1, ENSG00000271362, KAT8, MPHOSPH8, ENSG00000226007, ENSG00000263934, PRSS35,
WNT9A, TCIM, DDX19A-DT, MTND5P25, TMC7, PDE6D, ENSG00000260735, RAB11B-AS1, BLOC1S1, ZNF8-DT, PMPCA, ENSG00000266501, CXADR, ENSG00000225979, FLRT3, ZSCAN25, PSG5, ENSG00000204060, RPS4Y1, ARSL, NDUFS4, ENSG00000230021, AGL, KLK2, LRRC43,
WWC2, LEFTY1, ENSG00000256221, HCG9, ENSG00000283189, RETSAT, OTOL1, ZNF821, KRTAP3-1, SLC4A1AP, SLCO4A1-AS1, SMC5, ACY3, FSIP2, DCTN3, ENSG00000279109, ZNF767P, KLHL8, ENSG00000250496, NKAIN2, EIF2B4, MTRR, RTCB, ENSG00000268870, SORBS3,
MIR27A, LBHD1, PEX2, ENSG00000274430, ENSG00000214460, MIR212, LARS2, DDX17, ENSG00000272639, MIS18A, RRM2B, SYNGR4, IK, SPMIP6, NSD1, STT3A-AS1, MIR141, ZNF225-AS1, UQCRFS1, KMT2D, USP33, ANXA3, AP002761.4, ENSG00000279715, PRKCE,
RNA5SP19, ZBTB12, FADS1, TRIM21, RIOK2, PLA2G4F, AC243967.3, TMEM109-DT, LINC02097, IFT80, YDJC, PARGP1, RTF2, AC005786.2, NLRP1, MRPS7, MIR3163, MAP3K7CL, ENSG00000171570, ENSG00000230882, IZUMO4, AP3D1, MIR7973-1, TMC6, LINC03129,
ENSG00000259235, MAML2, TOP2A, TCF3, PSG9, PRPF31, RNF216, RSF1, ENSG00000267699, ENSG00000263212, RAB40B, LOC158434, RAB3A, NFYC, RNU4-15P, KIF13A, MSH2, ENSG00000254638, PPP6R3, AC108134.2, LINC01145, GPR55, LRRC42, FHL2, ZFYVE16,
CAMK2D, ENSG00000235010, GRM5, ENSG00000279585, ZBED3-AS1, ENSG00000235316, ENSG00000259288, C8B, ZNF12, ENSG00000282306, SACK1H, ENSG00000267446, RNA5SP392, TINAGL1, CTU2, LRCH1, RABGEF1P2, ARRDC2, C9orf50, LOC100128770, PRRG2, GREB1, AUP1, PRPS1, FGD5P1,
ENSG00000259474, OTUB1, SH3GL1, ENSG00000224441, TMEM167B-DT, RGS9BP, EDEM1, LYPLA1, DNAI7, PNPT1, ITGA6, ENSG00000226200, ZC3H12A, RNF220, VCF2, BRIX1, LEPROT, TZMP1, ENSG00000235045, SAP30L-AS1, RNU6-856P, TTC5, ABCC8, ENSG00000279519, TRIM35,
EIF1, ENSG00000277803, MTHFD2L, ESRRB, HDAC2, RARRES2, XNDC1N, LOC124901505, DISC1-IT1, TLN1, RN7SL209P, SACK1A, ZDHHC21, APLF, RNU6-225P, MIR1184-1, CCDC124, UQCC5, CHMP1B, EXTL3, CAPN15, LOC105376060, RNU6-1186P, CHRNB4, RUVBL2,
MAMDC4, BMPR1AP1, EXD2, ZNF440, ENPP2, ENSG00000279708, ENSG00000269680, RPL27P12, ENSG00000224307, MTMR3, MYCBP, DNTTIP2, OR2W4P, CLUHP3, AC010335.1, LRIG3, LINC02410, BLTP3A, COP1, CD109, ENSG00000111850, PSMB9, AC100778.2, MALSU1, PBDC1,
ENSG00000228432, MIR4676, H2BC7, CCDC138, ACY1, ZNF614, DNAJC28, PRMT5, SIRT6, SNORD115-40, ENSG00000196085, NCEH1, CTNNAL1, PCBP1-AS1, CAV2-DT, IPO4, ENSG00000260526, STX6, CEP192P1, AC079834.2, ATXN7L3, ANKRD13D, ENSG00000260702, IL21R, PEX14,
MIR4674, AC005520.5, SIN3B, MYSM1, EAF2, STK40, GLE1, ZNF282, CLCF1, RNVU1-21, ENSG00000270919, ANKRD42, ENSG00000228956, ACTL6A, PHC1, RPL7L1P21, ZRANB3, UBXN2B, U3, ELOVL2, ENSG00000232912, NBPF14, SNX13, ETV6, FAM222A,
TRIM68, ENSG00000254673, ALK, ETV5, KLHL25, IL6ST, VSTM2A, ARMC10, TKFC, ZNF41, AC010980.1, NDUFA11, WDR18, TP53INP2, ABHD17B, L2HGDH, HDC, SYS1-DBNDD2, EXOSC5, ZNF518A, GPER1, C15orf61, ASPG, AC068196.1, IGLV1-47,
C20orf173, TCEANC2, G3BP1P1, RNU1-2, RUNX3, CYBC1, UBASH3B, ALG11, ENSG00000233664, PRICKLE2-AS1, DNASE1L3, EFCAB6-DT, RPP14, AC089998.4, KIF14, SPRED3, ZNF454, DNAAF11, ENSG00000276548, ERAP2, DNAJC24, XYLB, ENSG00000249206, CCDC148, UBXN4,
ENSG00000236643, TMEM102, ENDOU, ENSG00000259342, GBA2, AC009812.1, AC074138.1, ZNF185, ENSG00000221184, SAMD9, ENSG00000270449, ENKD1, MIR518D, HSD17B14, FN3KRP, LINC02991, KRT10-AS1, PHF2, TANGO6, SYNGR2, ALS2, CCL16, ZNF792, LOC105371200, AP2S1,
ENSG00000280291, ODF2, SPTBN5, AQP5, TMEM8B, TMTC1, CYP4F3, U47924.1, ZNF599, ENSG00000159712, TRPC4AP, WBP2NL, ARAP2, ENSG00000238045, MAP7-AS1, RPRML, MACROH2A2, ANKHD1, OR2S2, ENSG00000279409, ENSG00000259641, VASH1, IKBIP, PRPF19, ENSG00000269110,
MLNR, AC012506.2, PPP4C, COX14, ADAM19, LOC101927413, ROPN1L, ENSG00000257129, VPS13B, ZNHIT1, CMTM7, BCKDHB, LOC105374989, FBXW2, RN7SL672P, RNU6-118P, ENSG00000276229, ASB15-AS1, LINC00552, PPP1R3F, UICLM, CCDC102A, ENSG00000234476, NIPSNAP2, ENSG00000279883,
CFAP97D1, VGLL4, RRP7BP, DDX39B, DEPP1, ERICH4, ENSG00000254027, ENSG00000272277, ENSG00000271547, NABP2, KDM2B, SMIM10L1, ENSG00000267191, ENSG00000260537, MBIP, CRYZL2P-SEC16B, STIM2-AS1, ENSG00000232202, COA3, NTAN1, RNU6-833P, ENSG00000232768, SQLE-DT, MAGT1, ENSG00000279775,
TRGV7, LONRF3, RNASE11, RPL23AP50, GOLGA1, ENSG00000215790, LOC124902827, SNHG32, MIR3921, LINC01115, LOC105371762, AP005264.1, RSPH1-DT, ZNF516-AS1, PIGBOS1, ENSG00000253702, GDA, RIPOR3, CLPB, SLC38A5, BECN1, ORAI1, WWP1, TOLLIP-DT, ZNF501,
PTGES3P4, POLR2I, MRPL28, HERPUD1, ENSG00000269473, HELQ, PGM1, CCN2, LYVE1, H2BC8, LMTK2, LINC00641, RB1CC1, TACC2, IFT172, MIR570, LINC01988, C15orf62, ERH, AL035420.2, THBS3-AS1, ZNF585B, ENSG00000215878, BEND6, RP9,
CPT1A, SHE, TXNL4B, ENSG00000260219, ENSG00000266973, LINC02026, AP005432.2, GBX1, PBK, RN7SL45P, MXRA7, DRD4, ANK1, RPS7P3, PRUNE2, ENSG00000235214, ENSG00000253695, CCDC85C, HSPA2-AS1, TOM1L1, AL359764.1, TRAF3, SUGT1P3, AC013762.1, AC073842.2,
PSMC3IP, H2BC2P, MAGEC3, ITPRID1, IFITM10, SHPRH, ENSG00000237525, MIR155HG, BIN3, CCDC9, CAMK1D, TMEM54, NDFIP1, UBE2Q2P13, SLC4A3, SNHG1, CDK18, CYB5B, CEP68, MRPS28, ROCK1, ACSL5, LOC100422399, AAK1, MTNR1A,
MIR4326, AL356361.2, ITIH2, MMP24OS, RIN2, SLC75A1, RPS20P28, CCNT2, RPL22, DECR2, ITGA7, ENSG00000227910, COPS4, IL33, HOXA9, TNFAIP2, TANK, HUWE1, CRB3, CPLX3, MIMS1, VTCN1, FOXO3, ENSG00000241754, ELFN1,
NXPE1, SNCB, POLR2G, CSKMT, ENSG00000242660, AC068418.1, LOC105372558, TXLNGY, UQCR10, ENSG00000260274, LNP1, AK7, TMEM135, ENSG00000264488, AP003068.1, SULT1C2, RN7SL577P, ACE2, MYRFL, MIR17HG, LRRC26, MGC27382, GSTM2, TMEM175, MYO1D,
ENSG00000230375, RAB19, RAB29, ENSG00000240524, SLC25A22, NME9, GADD45A, TIGAR, BACE2, LOC107986494, MYEOV, LRIF1, RNU4-34P, CALCRL, EBF4, RPL7L1, LOC105369147, CFAP45, LINGO1, NRG1, ATL1, SNAI3, PRPF40B, CFAP418, KLF4,
S100A10, PCNT, TRAF6, GHDC, ADAM28, MSL3P1, SLC30A6-DT, WDR82, TP53BP2, FAM168A, PTBP3, PRKAG1, BDH2, TMBIM6, KLHL38, ABCF3, LHFPL6, AC093281.2, TPI1P2, RAB4B, GRHPR, PPIC, ENSG00000144455, MDGA2, SNX30-DT,
NODAL, CAPN14, CPTP, AC010205.1, CXCL8, GPR3, LOC105376805, LINC02764, PHF5A, RNA5SP233, ALB, SMYD4, MED26, CPT1B, H2AC10P, AC121761.2, MOCS2, PIH1D1, ENSG00000241673, AL354861.3, ENSG00000225981, AL354893.2, COPB2-DT, FBXL22, OTOF,
ENSG00000283512, TSPOAP1, ENSG00000279742, KYNU, PCCA, SPSB1, LINC02724, SENP7, RBMS3-AS3, TADA2A, ENSG00000215734, SH3TC2, ENSG00000255401, REXO2, CADM4, B3GNT3, ALCAM, ENSG00000259430, TPCN2, KLRC2, NFKB1, PNPLA8, JUNB, IFI35, LSM5,
GPBAR1, PLD1, SEMA4A, RNU6-384P, PHLDA3, SYAP1, AL121757.2, TRPM2, PDCD7, KDM5C, PERM1, UTP18, POLR2L, FAM90A1, ENSG00000266904, HAUS6, MIR499B, ENSG00000235663, LINC02783, SF3A3, MRPL53, NCK1, ARHGEF2, TOMM20L, CACNB1,
TRIP11, MANSC1, FKBP4, RNU4-60P, MIR4271, INTS6-AS1, PIGO-AS1, B4GALNT1, AC010333.3, MT-TT, UBE2J1, ENSG00000274760, ENSG00000251196, ENSG00000261202, ENSG00000229747, PARD6G-AS1, DCLK1, ZNF525, PHF20L1, AC021739.5, NFXL1, AC069213.1, DOCK7-DT, MDC1-AS1, AC006483.2,
FAM20B, GTPBP6, ENO1, B3GLCT, F2RL1, RAB39A, PRRX1, AFAP1L2, CPE, NOMO1, HDHD5-AS1, MYH16, ING1, ENSG00000280010, TMF1, SLC45A3, ENSG00000276116, ENSG00000258653, ZNF232-AS1, TTC27, NEPRO-AS1, ADORA2B, CHAMP1, CENPF, FADS2,
RAB31, PNKP, TRIM11, GTF2E1, AL355810.1, FAM86C1P, ENDOG, MBLAC1, ENSG00000255502, TNRC6A, TARBP2, C4orf54, STMN2, AC006449.6, LOC107983981, AL136298.1, ENSG00000250349, SRRD, ENSG00000233797, LINC02615, LINC01126, PLPP1, CAPN2, FBXW5, SMG1,
MARVELD2, SLC6A14, SLC27A6, ENSG00000227753, PRRX2, ENSG00000272172, WDR89, LRRC41, TXNDC17, TMT1B, RNU6-826P, PSMA5, TCEAL4, ISL2, ZNF726, H2BC10, AC242426.3, HOOK3, ENSG00000236307, ZC4H2, CES1, SLC15A4, LINC02831, ABLIM1, ENSG00000271857,
AFG2B, PLCL2, ARMC8P1, MIR1208, PDHX, ENSG00000204709, CFAP206, LINC03143, ENSG00000224616, ENSG00000258384, ENSG00000280022, TMEM129, RIMKLA, LOC105369187, NBPF19, VWA5A, OGDHL, ENSG00000258633, PLRG1, RPS15A, MTARC1, TAF7, RPL23AP7, SMAD6, AL136172.1,
RFX6, ENSG00000254779, BLOC1S4, LINC00494, ENSG00000255400, LOC124903567, MIR4492, LINC01144, TFDP2, ENSG00000237436, GNPDA2, PRMT7, CBR1, PLS3, ANKRD34A, AC005586.2, LARGE2, RNU6-855P, FAM87B, SNRK, PSMD3, ACAA2, VPS53, NIBAN1, IFT22,
AC119677.1, SRP14P3, TRUB1, BLACAT1, LOC124900414, MUC15, CHRM3, TRPC3, SERPINB8, GRK4, AHNAK, NOL4L, PYGM, PIGX, COA1, ZBTB7C, EXOSC2, LPIN1, SCN4A, TMSB4XP4, AL162231.2, PODNL1, AL160411.1, KIF18B, SLC29A2,
SLC35H1, AC073283.2, RFX7, TRDMT1, ZNF837, TDRD12, SPRYD7, AC078883.2, ENSG00000238132, LINC02552, ABITRAM, CT66, AC092811.1, RNU1-1, IYD, R3HDML-AS1, FCMR, IFIH1, PRG4, NECTIN4, NTHL1, ARHGAP31-AS1, TBX15, HSPH1, ENSG00000215349,
ENSG00000271598, KLK5, XKR4, MIR6076, ENSG00000260342, CRIM1, PPP1CC, AL451042.1, AGAP11, NKRF, TPRA1, ENSG00000279827, KDM5A, SZT2, STAM2, IFNLR1, CP, ENSG00000227036, TUBAP15, IMPDH2, EDIL3-DT, SLC39A5, USP1, VPS25, TMEM97P1,
ZNF530, LOC401957, FLNB, RNU6-430P, CENPH, LOC102723896, UBAP2, TIMM50, AL023806.1, ENSG00000233902, AATBC, TRIP12, SLC25A40, AC091736.1, TEDC2, DIS3L, MRPS31, NXNL2, RNF139-DT, POGLUT2, HEATR5B, GAU1, YPEL2, ZCCHC24, ITM2C,
PTPN7, KRT10, ENSG00000270764, CNIH2, PIK3R4, SLC3A2, NENF, SSR2, TRAV13-1, SCARNA12, CCS, MYOM2, ENSG00000254286, LOC101928009, RNGTT, AC022364.1, PHLPP2, CLPX, KITLG, ARF6, ENSG00000273345, REXO1, ENSG00000231840, ENSG00000260910, SLC5A6,
STT3B, KTI12, ENSG00000248515, B4GALT2, UBE3A, TMEM255B, BLM, PITX1-AS1, PFN4, CLDN4, MAP2K6, SPATS2L, IPO9-AS1, AC008736.2, AJM1, EEF1B2, DENND4C, FAM124A, HYAL1, AXIN2, GPRC5C, CFAP77, MRPL15, ENSG00000235290, MIR6089,
RPL21, ENSG00000233915, ELP6, XPNPEP1, NAA16, LOC644269, SYT4, EFCAB7, TMEM14EP, NPAS3, ENSG00000280159, PSME2P1, MRPL49, FXYD7, ENSG00000279450, MIR8059, CCSER1, ENSG00000257912, ENSG00000229336, ENSG00000273701, PITX1, MAP3K10, FBXO24, MB, ENSG00000257830,
RMC1, PLPBP, PRR5, MIR3199-2, MTCO3P12, HERC1, ZNF138, GNB1-DT, RNU6-532P, TNFRSF1B, RNU6-316P, TMEM256, TAS2R5, ODR4, RNA5SP184, ENSG00000254554, KCNT2, HNRNPK, RWDD3, RPSAP1, ENSG00000280138, BCORL1, LRRC40, GFRA2, NWD1,
DSTN, BIK, AP005899.1, MGAT4C, ENSG00000218143, KIAA1549, BATF3, VCL, DEF8, GALNT7, ENSG00000250600, LOC105370645, PSMD8, PSORS1C2, ESRRG, GAL, HOXA1, ENSG00000233270, FOSB, ENSG00000166272, HEMK2, FAM219B, C11orf86, SEMA4D, ENSG00000259753,
EIF3K, BCL2L2-PABPN1, PVRIG, LIN37, PRSS22, PCNX2, STEAP1, GPR37, TRAF4, SNORD55, AL031714.1, MST1L, FLJ38576, SCARB2, TSSK6, FES, AGO3, LINC00680, SLC38A12, SLITRK6, SPIN4, ENSG00000246889, ZNF674, CCDC120, ELN-AS1,
APLN, ZNF135, ENSG00000264630, PREPL, GIRGL, ANKRD34C-AS1, FOXD3-AS1, H2AC11, NR2F6, ALG13, PCDH12, PIRAT1, ANKRD44, SEC24B, CLDND1, AARS2, SDF4, ENSG00000272476, ZNF143-AS1, PRKAR1A, LMAN2, SERTAD3-AS1, FBXO5, GNG12-AS1, YTHDF3,
AL590822.2, DLGAP1, KGD4, ZNF576, LINC01902, TPD52L2, PPP6C, PRRT3-AS1, XPNPEP3, AL157813.1, MTURN, ATRX, ENSG00000239332, LINC01513, SETD4, UXT, DOC2A, AL512488.1, ENSG00000259080, KRT8P12, PVALB, OR52B4, DIRC3, ENSG00000271888, RBM24,
STX16-NPEPL1, LINC02643, CASTOR1, TRMT2A, AL163953.1, AC020905.1, ENSG00000234678, ADAT3, ENSG00000273154, RNF125, AP004609.3, IFI44, SNX16, IRX4, RBM20, ZNF26, METTL22, RNA5SP456, CFAP58-DT, ATP7A, DYNLL2, PLEKHF1, GPN1, GLRB, GNG5,
ENSG00000250563, RBBP5, JKAMP, CAPRIN2, RPRD1A, DYNLT2B, QRICH1, TUBB8P5, KIFC1, TRIM38, ZNF235, CCDC126, MRPS16P3, SPAG17, SCEL, CYTOR, ZNF233, MYMK, SLC7A6OS, PRPF38B, PSMD7, SLC25A30, BICRA, ZNF358, ENSG00000270024,
ZNF689, DMKN, ENSG00000158747, TMPRSS12, HIF1A-AS3, ENSG00000248092, PPP2CA, HDAC11-AS1, AP3M2, IKBKB-DT, ENSG00000267532, ENSG00000237861, PPP1R1A, SYNJ2, ENSG00000213409, FKBP1A, TPR, GPR148, ZNF213-AS1, PSMD13, AL596087.3, LOC101927692, TNFRSF11B, PYCR2, ENSG00000270507,
BRSK2, AC078852.2, ENSG00000237193, SNORA81, PSMB2, ENSG00000260018, FRA10AC1, ENSG00000279691, PC, SLC49A3, ENSG00000225098, ALDH3A2, NACA, UCN2, PBX2, FRG1, ENSG00000258620, RFK, RN7SL23P, ZNF56P, ENSG00000256148, MROH7, LINC00457, SAT2, AC002101.1,
MIR1258, TMEM255A, EGR1, DPP3, ENSG00000223976, SMASR, HMGA2, AL133499.1, C8G, MARCKS, KDM4B, NFYA, TFDP1, DBNDD1, ZCCHC17, SLC25A46, TLR9, NRSN2, LETM1, STXBP2, EVPL, PFKFB4, EMP2, ENSG00000270409, GFI1,
AC090912.1, ENSG00000279444, MIR377, ENSG00000276109, MORF4L2, PART1, LY6E, MPC1, BNIP3P11, SNX19, RIC8A, AGBL4-AS1, KIF20B, RPS29, TULP4, ENSG00000126861, IL12B, EDN1, NR3C2, ENSG00000197099, CCL27, PPCS, RERE, EIF1B, ZNF346,
AKR7L, ENSG00000253884, CNPY4, LSP1, MTND2P28, PDIA5, PTGES2, CSNK1A1, RNU6-85P, TMCC1-DT, KIAA0087, MICU3, RBM45, RN7SL850P, HCG20, ZNF490, AL355102.1, TBKBP1, CALHM5, SMAP1, ENSG00000220347, NCAPD3, HCFC1, SLC41A2, ALPP,
DMTN, HNRNPA1P45, BTG1, ACOT6, GDAP2, RNA5SP408, PID1, ENSG00000231802, ENSG00000234117, SSPN-AS1, SLC52A3, IRF9, H2BC14, GBE1, ZNF568, CAPS, POLR1A, NCKAP5L, PMEPA1, AC024581.1, UNC119B, AC025262.1, TRAPPC5, FAM177B, RAB2A,
ZNF583, BMP2K, UNG, ACAP2, LOC101926907, GOLGA8B, ENSG00000248916, CXCL14, SETDB2, RN7SL794P, GHET1, HTD2, SERTAD2, AP001160.2, AC020765.2, AP001628.2, TTC7A, OBP2B, MIGA1, RAET1E, NFIC, ZNG1F, PNO1, PRR12, ENSG00000233044,
ENSG00000280537, TNS2-AS1, RGS9, RNU6-681P, CHRNA5, AC010336.2, CREBBP, CYB5A, AC010735.2, OGA, MXRA8, CARS1P2, AP000763.4, ENSG00000228709, AC016405.1, AL445645.1, PLAUR, RNA5SP42, LOC105371789, PYROXD2, IGF2BP2-AS1, AC008083.3, SMAD1-AS2, TTC14-DT, BCAS2,
DZIP1L, FMNL1, TTYH1, HSD3BP2, USHBP1, PFAS, AC093821.1, ZNF433-AS1, KCNMA1, RN7SKP2, PIWIL2, ENSG00000260714, ARRB2, RPE, PTPRN, FLVCR2, SNRNP200, EEF1A1P45, ENSG00000226912, PTPN23-DT, TRAPPC2, LDLRAP1, ZYG11B, PPM1E, RASGEF1A,
ENSG00000266885, TASOR, SLC35D1, COBLL1, ENSG00000238008, ENSG00000255182, DYRK2, FOXC1, H3P32, PRR23B, ENSG00000230910, VESTAR, SNHG7, ARIH2OS, GPATCH8, ENSG00000260549, MRPL17, USP38-DT, BMS1, SHANK2, AL355870.1, ENSG00000236677, FAAP20, DAPP1, SP6

Factor: GATAD2A (GATA zinc finger domain containing 2A)
